Gene list: MOLM16
Species: Homo sapiens
Database: Harmonizome dataset CCLE Cell Line Gene CNV Profiles
Description: Human acute myeloid leukemia cell line; established in 1999 from the peripheral blood of a 77-year-old Japanese woman at relapse of acute myeloid leukemia (AML M0) after failed chemotherapy. (BRENDA Tissue and Enzyme Source Ontology, BTO_0004176)
Set type: cell line
Association: gene-cell line associations by copy number variation of gene across cell lines
Measurement: copy number variation by microarray

High copy number (428):
PET100 ZNF439 RETN ZNF69 PCP2 TRAPPC5 MCEMP1 CAMSAP3 STXBP2 XAB2 YIPF2 TIMM29 ZNF121 ZNF699 ZNF177 ZNF559 OR7E24 ZNF559-ZNF177 ZNF812P ZNF561-AS1 ZNF561 ZNF562 ZNF266 ZNF426 ZNF560
TSPAN16 PLPPR2 RAB3D ANGPTL8 TMEM205 TMED1 MIR199A1 CCDC159 MIR4748 SPC24 KANK2 DOCK6 C19orf38 CARM1 SMARCA4 LDLR EIF3G MIR4322 S1PR2 DNMT1 SNORD105B SNORD105 P2RY11 CDKN2D SHFL
RDH8 PPAN-P2RY11 ATG4D KRI1 PPAN MIR1238 COL5A3 C3P1 MIR638 FBXL12 ZNF846 ANGPTL6 QTRT1 UBL5 PIN1 OLFM2 AP1M2 S1PR5 ILF3-DT SLC44A2 ILF3 KEAP1 DNM2 CDC37 MIR1181
PDE4A SLC22A25 LINC00313 LINC00319 SIK1 CCL25 ELAVL1 ABTB3 ZNF557 INSR PNPLA6 ZNF358 ZNF823 MCOLN1 CNN1 ODAD3 ZNF441 ZNF440 RGL3 SAXO5 ZNF833P PRKCSH ACP5 EPOR ECSIT
ZNF627 LOC100128573 ZNF491 ELAVL3 ZNF653 SWSAP1 PEX11G ELOF1 PCP4 TINCR SAFB SAFB2 MRPL4 ICAM1 ICAM4 ICAM5 TYK2 ZGLP1 FDX2 RAVER1 ICAM3 ARHGEF18 PKNOX1 NDUFV3 CBS
U2AF1 WDR4 CRYAA PDE9A RIPK4 LINC00479 LINC00111 LINC00112 UMODL1-AS1 ZBTB21 ZNF295-AS1 TFF3 ABCG1 DSCAM-AS1 MIR4760 LINC00323 DSCAM-IT1 MIR3197 PLAC4 BACE2 MX2 MX1 FAM3B PRDM15 C2CD2
RSPH1 TFF1 SLC37A1 TMPRSS3 TFF2 UBASH3A OR4F4 CERS4 LOC100128568 RFX2 PDXK LOC284837 CSTB RRP1 FBN3 RRP1B LOC100190986 NPIPB3 SMG1P3 SLC7A5P2 NRTN DUS3L PRR22 NDUFA11 CAPS
VMAC RANBP3 MICOS13 RPL36 HSD11B1L LONP1 B3GALT5 IGSF5 ZNRF4 FUT6 FUT3 FUT5 GET1 SH3BGR LCA5L B3GALT5-AS1 DSCAM EBI3 CATSPERD PTPRS SHD FSD1 TMIGD2 MPND STAP2
SH3GL1 YJU2 MIR4746 UBXN6 CHAF1A PLIN4 HDGFL2 MARCHF2 ACTL9 ADAMTS10 RAB11B ZNF414 MIR4999 RAB11B-AS1 ANGPTL4 RPS28 KANK3 NDUFA7 HNRNPM PRAM1 MYO1F DYRK1A OR7D2 OR7D4 ZNF317
OR1M1 OR7G2 OR7G3 OR7G1 ZNF558 MUC16 MBD3L1 TRAPPC10 GATD3 PWP2 METTL9 IGSF6 AGPAT3 DPP9 DPP9-AS1 PSMG1 HMGN1 BRWD1-AS1 BRWD1 ETS2 MIR4747 UHRF1 KDM4B OR2Z1 SNX29P1
LRG1 PLIN5 GGA2 EARS2 PALB2 NDUFAB1 UBFD1 COG7 DCTN5 PLK1 ERN2 TIPE1 MYDGF CHP2 DNAH3 CRYM LDAF1 ANKS4B ABCA15P ZP2 SEMA6B RBBP6 DSCR10 LINC00114 KCNJ15
KCNJ6 ARRDC5 TICAM1 MIR7-3 MIR7-3HG PLIN3 FEM1A SCNN1B USP31 OTOA HLA-DRB5 DSCR8 DSCR4 CD320 SCNN1G CACNG3 HS3ST2 SLC5A11 TNRC6A MBD3L4 MBD3L3 MBD3L5 MBD3L2 HLA-DRB1 NOTCH3
ZNF564 TMPRSS2 HLA-DRB6 CDR2 ZNF799 ZNF709 UQCRC2 PDZD9 ZNF763 ZNF433 ZNF878 ZNF700 ZNF844 RRN3P1 PRKCB ZNF625 ZNF136 ZNF788P ZNF20 ZNF625-ZNF20 SLC1A6 TEKTL1 OR7C2 CASP14 ZNF443
ZNF442 EEF2K ZNF563 ZNF44 VWA3A MOSMO DTX2P1-UPK3BP1-PMS2P11 OR1I1 HACL2 SYDE1 APBA1 MIR302F PMS2P9 UMODL1 DNAJC15 DSC3 POLR3E ERG VPS26C DSCR9 RIPPLY3 PIGP FRMPD2B SIM2 CHAF1B
MORC3 CLDN14 HLCS DOP1B OTOAP1 UBE2MP1 SMG1P1 RRN3P3 NPIPB5 TTC3 RNA5SP411 MTMR3 MYO18B LINC02167 INSL6 CTXN1 LRRC8E TIMM44 TGFBR3L SNAPC2 MAP2K7 CWF19L2 LOC113230 SAMD1 PRKACA
RLN3 INSL4 RLN1 NDUFB7 MIR639 DNAJB1 TECR PALM3 ASF1B IL27RA CLEC17A LOC100287036 PTGER1 GIPC1 DCAF15 RFX1 XKR6 PLGRKT OR7C1 ZNF333 HSF2BP ADGRL1 LOC100507373 MIR643 ZNF766
PODNL1 ZNF480 CD274 OR7A17 OR7A5 OR7A10 ADGRE2 PKN1 CBFA2T3 ZNF610 PDCD1LG2 LOC400558 LINC00304 ACSF3 ARL6 CC2D1A ODF4 RLN2 ZNF880 ZNF528 CDH15 SLC22A31 ZNF137P ZNF701 BRME1
MIR181D NANOS3 MIR181C

Low copy number (652):
EYA4, MAST4, MTMR14, LPAR1, LCE2C, SYNPO2, GALNTL6, TACR1, ANKRD36, PDPR, CDCA7L, KCNB2, PPP2R2B, NRXN1, MIR498, MIR1323, MIR512-2, MIR512-1, MIR3180-4, CLEC19A, TMC7, ITPRIPL2, COQ7, DPRX, CCP110,
GDE1, VPS35L, TMC5, UMOD, ERCC4, RRN3, IL21R-AS1, MIR193B, MIR365A, BFAR, APOBR, CLN3, IL27, NUPR1, SBK1, FLJ21408, ARL6IP1, SYT17, MIR484, SGF29, SULT1A2, SMG1, GP2, HAPSTR1, ATF7IP2,
MRTFB, MPV17L, RPS15A, BCAR4, XPO6, PLA2G10, KNOP1, RSL1D1, KDM8, MARF1, LOC284379, ZNF813, MIR4718, DEXI, TVP23A, NUBP1, EMP2, COLEC12, TNFRSF17, NSMCE1, LOC554206, ZNF331, ZC3H7A, GPRC5B, GSPT1,
VN1R4, FAM90A27P, BIRC8, ZNF845, TPM3P9, LITAF, IL21R, TMEM186, GTF3C1, CEP20, ZNF347, PARN, LCMT1-AS2, ZKSCAN2, PRM1, PRM2, SOCS1, PRM3, TNP2, C8orf33, ZNF16, ZNF611, ZNF600, METTL22, TMEM114,
ZNF321P, ZNF320, MFAP3, NLGN1, SAP30L, VN1R2, HAND1, ADRB2, MIR3141, CIITA, TEKT5, ZNF665, SH3TC2, RMI2, AQP8, LCMT1, AFAP1L1, MIR145, MIR143, IL17B, TMED10P1, ZNF252P, ZNF252P-AS1, FAM114A2, ZNF677,
ZNF765, ZNF761, CD74, TCOF1, RPS14, ARSI, CAMK2A, ERVV-2, ERVV-1, MYOZ3, RBM22, HBEGF, ZNF415, NTAN1, CSNK1A1, CLEC16A, CNOT8, GRPEL2, PCYOX1L, ZNF160, ZNF7, TXNDC11, ZNF250, PCDHB2, TAF7,
SLC25A2, PCDHB4, PCDHB5, PCDHGB8P, PCDHB1, PCDHB6, PCDHB15, PCDHB19P, PCDHB14, PCDHB18P, C5orf46, SPINK6, HMGXB3, SPINK7, TIGD6, SLC26A2, SPINK14, PDE6A, ARHGEF37, FBXO38, HTR4, IK, MIR3655, DND1, NDUFA2,
TMCO6, CD14, WDR55, EIF4EBP3, SLC35A4, APBB3, SRA1, ZNF702P, CPPED1, ZNF816, ZNF816-ZNF321P, FAXDC2, PMM2, USP7, SULT1A1, CDC23, KIF20A, ETF1, SNORD63, WNT8A, HSPA9, FAM53C, ARAP3, LOC100505658, RELL2,
FCHSD1, HDAC3, REEP2, SLC4A9, CDX1, PCDHB17P, SYNPO, DCTN4, ARHGAP17, PURA, IGIP, VTRNA1-3, VTRNA1-1, SMIM3, ABCC6P2, SCGB3A2, SNN, GEMIN5, COMMD5, PCDHB3, PCDHAC1, PCDHA13, PCDHA12, PCDHAC2, PCDHB16,
IQCK, HARS2, ZMAT2, HARS1, ANKRD24, CREB3L3, SIRT6, SNORA74A, SNHG4, KIF4B, GFRA3, CDC25C, EGR1, ZNF525, KDM3B, SLC6A7, PCDHB7, PCDHB8, RAB26, E4F1, MIR3180-5, MLST8, SNORD60, ECI1, PGP,
DNASE1L2, MIR940, MIR4717, MIR4516, MIR3677, RNPS1, BRICD5, NDST1, SPINK9, LOC652276, FLJ42627, RNF145, LOC285629, UBLCP1, PFDN1, CYSTM1, VTRNA1-2, ECSCR, L3MBTL4, BMERB1, MRPL22, CARMN, LSM11, THG1L, C5orf52,
PCDHB13, PCDHB11, PCDHB12, ANKHD1, ANKHD1-EIF4EBP3, CLINT1, SYNGR3, ZNF598, RNF151, NPW, SNORA78, RPS2, SNHG9, SNORA10, SNORA64, BRD8, NME5, SPRY4, FAM13B, DIAPH1, PKD2L2, MYOT, GNPDA1, RNF14, PCDH1,
LOC729080, ERVK13-1, MSRB1, NDUFB10, RPL3L, NPY6RP, KCTD5, MIR1225, ABCA3, PKD1, TRAF7, CASKIN1, ZBED8, C1QTNF2, SLU7, MIR3142, PTTG1, ADRA1B, MIR146A, FABP6, MIR3178, TEDC2, ATP6V0C, TBC1D24, CEMP1,
AMDHD2, NTN3, ABCA17P, CCNF, LOC285626, PDPK1, SPINK1, KATNIP, STING1, SPATA24, MZB1, PROB1, SLC23A1, NDFIP1, HAVCR1, HAVCR2, TIMD4, NHERF2, NTHL1, GARIN3, MED7, PPP1R2B, SOX30, IL4R, PCDHB9,
PCDHB10, CSF1R, PPARGC1B, DNAJA3, HNRNPA0, ABAT, MIR5197, GFER, IRGM, TSC2, PCDH12, FAHD1, MEIOB, PDGFRB, HS3ST6, PRSS27, SRRM2-AS1, IL12B, STK32A, CCNJL, TTC1, DNAJC18, ZNF83, POU4F3, TBL3,
NOXO1, JAKMIP2, NIPAL4, FNDC9, SPINK5, VASN, HMOX2, DNAAF8, SEPTIN12, SMIM22, ZNF500, NMRAL1, MIR3177, GABRA6, ZNF468, UBN1, GRIA1, NUDCD2, CCNG1, SAP30L-AS1, MATR3, C5orf58, ZNF300, GPX3, ZNF300P1,
MIR378E, DELE1, NMUR2, HAGH, LINC00254, PRSS21, ZG16B, SRRM2, PRSS41, PRSS33, PRSS30P, ELOB, PRSS22, FLYWCH2, ITK, GABRB2, PWWP2A, NRG2, IGFALS, NUBP2, SPSB3, CXXC5, SLC36A2, TCERG1, GPR151,
LARS1, RBM27, PPP2R2B-IT1, MAP2K2, NAGPA, NAGPA-AS1, C16orf89, JAKMIP2-AS1, RARS1, FBLL1, MIR103A1, PANK3, MIR103B1, C16orf96, CORO7, CDIP1, NUDT16L1, ROGDI, ANKS3, GLIS2, PAM16, KLHL3, MIR874, KCTD16, ARHGAP26-AS1,
YIPF5, JPT2, ATOX1, HMMR, PAIP2, TNIP1, PCDHGC4, PCDHGC5, PCDHGC3, GM2A, CCDC69, HCFC1R1, CLDN6, CLDN9, TNFRSF12A, MMP25, BICDL2, LOC100128770, THOC6, PAQR4, KREMEN2, FLYWCH1, GREP1, PKMYT1, LCE3D,
LOC285627, SPDL1, SLC36A1, NCOR1P1, LOC644669, ZSCAN10, SPINK13, ALG1, EEF2KMT, ABLIM3, SEC14L5, CACTIN-AS1, TBXA2R, GIPC3, GRXCR2, MIR3912, DAPK3, MIR637, HMHB1, CYFIP2, MGRN1, UBALD1, CORO7-PAM16, TFAP4, LOC100507501,
LOC100134868, SPARC, LINC01366, FOXI1, MAT2B, LRRTM2, MIR218-2, TLE6, IL32, LARP1, MIR663A, MIR663AHG, ATP10B, MIR4321, EME2, NME3, MRPS34, AMH, GRIN2A, MIR1227, PLEKHJ1, CACTIN, TJP3, MRPL54, RAX2,
MATK, APBA3, PIP5K1C, DOHH, NMRK2, GADD45B, DPYSL3, NPM1, FGF18, CST7, ZNF28, ACSS1, GNPTG, CCDC154, TSR3, UQCC4, UNKL, LMNB2, TIMM13, BAIAP3, LSM7, SPPL2B, GABRA1, G3BP1, KCNMB1,
NR3C1, TEKTIP1, HMG20B, MFSD12, FAM182B, CARHSP1, GGTLC1, ZNF555, ZNF554, ZNF556, SGTA, SLC39A3, DIRAS1, THOP1, PLAC8L1, ZNF57, ZNF77, CST8, CST13P, SOX8, S1PR4, GNA15, NCLN, PRELID2, SF3A2,
DOT1L, UGT2B15, TLE5, UBE2D2, SIL1, ZNF337, NANP, LINGO3, PEAK3, OAZ1, JSRP1, ZNF200, OR1F1, OR1F2P, LINC00921, ZNF263, ZNF75A, TIGD7, C1QTNF8, SMIM24, FZR1, ADAM19, ATCAY, ABCC1, NINL,
TLX3, ZNF205, ZNF205-AS1, ZNF213, APMAP, ENTPD6, VSX1, LOC284798, GLYR1, CLCN7, UBE2I, TMPRSS9, SPATA31J1, GABRG2, TMEM204, NXT1, ABCC6, CST2, LCP2, CST3, CST9, CST4, CSTL1, FLJ33581, NOMO2,
PCDHGB4, PCDHGA11, PCDHGA2, PCDHGA1, PCDHGA3, PCDHGA7, PCDHGA9, PCDHGA6, PCDHGA12, PCDHGB6, PCDHGA10, PCDHGB3, PCDHGB2, PCDHGB7, PCDHGB1, PCDHGA5, PCDHGA4, PCDHGB5, PCDHGA8, LMF1, GINS1, FBXL16, ANTKMT, HAGHL, METRN,
CIAO3, CCDC78
